Brugada syndrome 6
Rattus norvegicus, Rat Genome Database disease ontology annotations

A Brugada syndrome that has material basis in heterozygous mutation in the KCNE3 gene on chromosome 11q13.

Identifier: DOID:0110223
Synonyms: BRGDA6
Parent terms: is a Brugada syndrome
Evidence codes: ISO sequence orthology

Genes annotated directly (1):
- Kcne3 (potassium voltage-gated channel subfamily E regulatory subunit 3): ISO from CTD; ISO from OMIM; ISO from ClinVar PMID:18209471
